GO term: tetrapyrrole metabolic process
Species: Homo sapiens
Database: Gene Ontology annotations
Description: The chemical reactions and pathways involving tetrapyrroles, natural pigments containing four pyrrole rings joined by one-carbon units linking position 2 of one pyrrole ring to position 5 of the next.
Identifier: GO:0033013
Synonyms: tetrapyrrole metabolism
Parent terms: is a metabolic process
Child terms with annotated genes: porphyrin-containing compound metabolic process (48); cobalamin metabolic process (9); tetrapyrrole biosynthetic process (28); tetrapyrrole catabolic process (18)
Aspect: biological process
Evidence codes: IMP mutant phenotype

Genes annotated directly (1):
- ABCB6 (ATP binding cassette subfamily B member 6 (LAN blood group)): involved in, IMP PMID:23792964

Further genes annotated to more specific terms (56):
ABCB10, ABCB7, ABCC1, ABCC2, ABCD4, ALAD, ALAS1, ALAS2, ALB, AMBP, AMN, ATP5IF1, BDH2, BLVRA, BLVRB, COX10, COX15, CPOX, CUBN, CYP1A1, FABP1, FECH, FLVCR1, FXN, GSTA1,
HMBS, HMOX1, HMOX2, HPX, MMAA, MMAB, MMACHC, MMADHC, MTR, MTRR, NFE2L1, PGRMC1, PPOX, RSAD1, SLC25A38, SLC46A1, SLCO1B1, SLCO1B3, SLCO1B3-SLCO1B7, SLCO1B7, SLCO2B1, SUCLA2, TMEM14B, TMEM14C, TMEM14DP,
TMEM14EP, TSPO, UGT1A1, UGT1A4, UROD, UROS
